# glycosylation-dependent protein binding

Organism: Rattus norvegicus
Source: Gene Ontology annotations
Aspect: molecular function
Evidence codes: IEA electronic annotation; IMP mutant phenotype; ISO sequence orthology

Binding to a protein upon glycosylation of the target protein.

Genes annotated directly (2):
- Os9 (OS9, endoplasmic reticulum lectin): enables, IEA; ISO
- Syt1 (synaptotagmin 1): enables, IMP PMID:14715137

Identifier: GO:0140032
Parent terms: is a modification-dependent protein binding
